Organism: Rattus norvegicus
Source: Rat Genome Database disease ontology annotations
Evidence codes: ISO sequence orthology

Genes annotated directly (1):
- Abca4 (ATP binding cassette subfamily A member 4): ISO from CTD; ISO from OMIM; ISO from ClinVar PMID:10090887; 1 more

Disease: age related macular degeneration 2
An age related macular degeneration conferred by variation in the ABCA4 gene on chromosome 1p22.
Identifier: DOID:0110015
Synonyms: age related maculopathy 2; ARMD2
Parent terms: is a age related macular degeneration
